Gene group: Cytoplasmic transfer RNAs (TR)
Species: Homo sapiens
Database: HGNC gene groups
Identifier: HGNC group 842
Parent terms: subgroup of Transfer RNAs (TR)
Child terms with annotated genes: Cytoplasmic transfer RNA pseudogenes (65); Low confidence cytoplasmic transfer RNAs (69)

Members (428):
TRA-AGC1-1 TRA-AGC10-1 TRA-AGC11-1 TRA-AGC12-1 TRA-AGC12-2 TRA-AGC12-3 TRA-AGC13-1 TRA-AGC13-2 TRA-AGC14-1 TRA-AGC14-2 TRA-AGC15-1 TRA-AGC16-1 TRA-AGC2-1 TRA-AGC2-2 TRA-AGC24-1 TRA-AGC3-1 TRA-AGC4-1 TRA-AGC5-1 TRA-AGC6-1 TRA-AGC7-1 TRA-AGC8-1 TRA-AGC8-2 TRA-AGC9-1 TRA-AGC9-2 TRA-CGC1-1
TRA-CGC2-1 TRA-CGC3-1 TRA-CGC4-1 TRA-TGC1-1 TRA-TGC2-1 TRA-TGC3-1 TRA-TGC3-2 TRA-TGC4-1 TRA-TGC5-1 TRA-TGC6-1 TRA-TGC7-1 TRC-GCA1-1 TRC-GCA10-1 TRC-GCA11-1 TRC-GCA12-1 TRC-GCA13-1 TRC-GCA14-1 TRC-GCA15-1 TRC-GCA16-1 TRC-GCA17-1 TRC-GCA18-1 TRC-GCA19-1 TRC-GCA2-1 TRC-GCA2-2 TRC-GCA2-3
TRC-GCA2-4 TRC-GCA20-1 TRC-GCA21-1 TRC-GCA22-1 TRC-GCA23-1 TRC-GCA3-1 TRC-GCA4-1 TRC-GCA5-1 TRC-GCA6-1 TRC-GCA7-1 TRC-GCA8-1 TRC-GCA9-1 TRC-GCA9-2 TRC-GCA9-3 TRC-GCA9-4 TRD-GTC1-1 TRD-GTC2-1 TRD-GTC2-10 TRD-GTC2-11 TRD-GTC2-2 TRD-GTC2-3 TRD-GTC2-4 TRD-GTC2-5 TRD-GTC2-6 TRD-GTC2-7
TRD-GTC2-8 TRD-GTC2-9 TRD-GTC3-1 TRE-CTC1-1 TRE-CTC1-2 TRE-CTC1-3 TRE-CTC1-4 TRE-CTC1-5 TRE-CTC1-6 TRE-CTC1-7 TRE-CTC2-1 TRE-TTC1-1 TRE-TTC1-2 TRE-TTC14-1 TRE-TTC2-1 TRE-TTC2-2 TRE-TTC3-1 TRE-TTC4-1 TRE-TTC4-2 TRF-GAA1-1 TRF-GAA1-2 TRF-GAA1-3 TRF-GAA1-4 TRF-GAA1-5 TRF-GAA1-6
TRF-GAA2-1 TRF-GAA3-1 TRF-GAA4-1 TRF-GAA5-1 TRF-GAA6-1 TRG-CCC1-1 TRG-CCC1-2 TRG-CCC2-1 TRG-CCC2-2 TRG-CCC3-1 TRG-GCC1-1 TRG-GCC1-2 TRG-GCC1-3 TRG-GCC1-4 TRG-GCC1-5 TRG-GCC2-1 TRG-GCC2-2 TRG-GCC2-3 TRG-GCC2-4 TRG-GCC2-5 TRG-GCC2-6 TRG-GCC3-1 TRG-GCC4-1 TRG-GCC5-1 TRG-TCC1-1
TRG-TCC2-1 TRG-TCC2-2 TRG-TCC2-3 TRG-TCC2-4 TRG-TCC2-5 TRG-TCC2-6 TRG-TCC3-1 TRG-TCC4-1 TRH-GTG1-1 TRH-GTG1-2 TRH-GTG1-3 TRH-GTG1-4 TRH-GTG1-5 TRH-GTG1-6 TRH-GTG1-7 TRH-GTG1-8 TRH-GTG1-9 TRI-AAT1-1 TRI-AAT12-1 TRI-AAT2-1 TRI-AAT3-1 TRI-AAT4-1 TRI-AAT5-1 TRI-AAT5-2 TRI-AAT5-3
TRI-AAT5-4 TRI-AAT5-5 TRI-AAT6-1 TRI-AAT7-1 TRI-AAT7-2 TRI-AAT8-1 TRI-AAT9-1 TRI-GAT1-1 TRI-GAT1-2 TRI-GAT1-3 TRI-TAT1-1 TRI-TAT2-1 TRI-TAT2-2 TRI-TAT2-3 TRI-TAT3-1 TRK-CTT1-1 TRK-CTT1-2 TRK-CTT10-1 TRK-CTT11-1 TRK-CTT2-1 TRK-CTT2-2 TRK-CTT2-3 TRK-CTT2-4 TRK-CTT2-5 TRK-CTT3-1
TRK-CTT4-1 TRK-CTT5-1 TRK-CTT7-1 TRK-CTT8-1 TRK-CTT9-1 TRK-TTT1-1 TRK-TTT11-1 TRK-TTT2-1 TRK-TTT3-1 TRK-TTT3-2 TRK-TTT3-3 TRK-TTT3-4 TRK-TTT3-5 TRK-TTT4-1 TRK-TTT5-1 TRK-TTT6-1 TRK-TTT7-1 TRL-AAG1-1 TRL-AAG1-2 TRL-AAG1-3 TRL-AAG2-1 TRL-AAG2-2 TRL-AAG2-3 TRL-AAG2-4 TRL-AAG3-1
TRL-AAG4-1 TRL-CAA1-1 TRL-CAA1-2 TRL-CAA2-1 TRL-CAA3-1 TRL-CAA4-1 TRL-CAA6-1 TRL-CAG1-1 TRL-CAG1-2 TRL-CAG1-3 TRL-CAG1-4 TRL-CAG1-5 TRL-CAG1-6 TRL-CAG1-7 TRL-CAG2-1 TRL-CAG2-2 TRL-TAA1-1 TRL-TAA2-1 TRL-TAA3-1 TRL-TAA4-1 TRL-TAG1-1 TRL-TAG2-1 TRL-TAG3-1 TRM-CAT1-1 TRM-CAT2-1
TRM-CAT3-1 TRM-CAT3-2 TRM-CAT4-1 TRM-CAT4-2 TRM-CAT4-3 TRM-CAT5-1 TRM-CAT5-2 TRM-CAT6-1 TRM-CAT7-1 TRN-GTT1-1 TRN-GTT10-1 TRN-GTT11-1 TRN-GTT11-2 TRN-GTT12-1 TRN-GTT2-1 TRN-GTT2-2 TRN-GTT2-3 TRN-GTT2-4 TRN-GTT2-5 TRN-GTT2-6 TRN-GTT2-7 TRN-GTT2-8 TRN-GTT24-1 TRN-GTT25-1 TRN-GTT26-1
TRN-GTT27-1 TRN-GTT3-1 TRN-GTT4-1 TRN-GTT5-1 TRN-GTT6-1 TRN-GTT7-1 TRN-GTT8-1 TRN-GTT9-1 TRN-GTT9-2 TRP-AGG1-1 TRP-AGG2-1 TRP-AGG2-2 TRP-AGG2-3 TRP-AGG2-4 TRP-AGG2-5 TRP-AGG2-6 TRP-AGG2-7 TRP-AGG2-8 TRP-CGG1-1 TRP-CGG1-2 TRP-CGG1-3 TRP-CGG2-1 TRP-TGG1-1 TRP-TGG2-1 TRP-TGG3-1
TRP-TGG3-2 TRP-TGG3-3 TRP-TGG3-4 TRP-TGG3-5 TRQ-CTG1-1 TRQ-CTG1-2 TRQ-CTG1-3 TRQ-CTG1-4 TRQ-CTG1-5 TRQ-CTG2-1 TRQ-CTG3-1 TRQ-CTG3-2 TRQ-CTG4-1 TRQ-CTG4-2 TRQ-CTG5-1 TRQ-CTG6-1 TRQ-CTG7-1 TRQ-TTG1-1 TRQ-TTG2-1 TRQ-TTG3-1 TRQ-TTG3-2 TRQ-TTG3-3 TRQ-TTG4-1 TRR-ACG1-1 TRR-ACG1-2
TRR-ACG1-3 TRR-ACG2-1 TRR-ACG2-2 TRR-ACG2-3 TRR-ACG2-4 TRR-CCG1-1 TRR-CCG1-2 TRR-CCG1-3 TRR-CCG2-1 TRR-CCT1-1 TRR-CCT2-1 TRR-CCT3-1 TRR-CCT4-1 TRR-CCT5-1 TRR-TCG1-1 TRR-TCG2-1 TRR-TCG3-1 TRR-TCG4-1 TRR-TCG5-1 TRR-TCG6-1 TRR-TCT1-1 TRR-TCT2-1 TRR-TCT3-1 TRR-TCT3-2 TRR-TCT4-1
TRR-TCT5-1 TRS-AGA1-1 TRS-AGA2-1 TRS-AGA2-2 TRS-AGA2-3 TRS-AGA2-4 TRS-AGA2-5 TRS-AGA2-6 TRS-AGA3-1 TRS-AGA4-1 TRS-CGA1-1 TRS-CGA2-1 TRS-CGA3-1 TRS-CGA4-1 TRS-GCT1-1 TRS-GCT2-1 TRS-GCT3-1 TRS-GCT4-1 TRS-GCT4-2 TRS-GCT4-3 TRS-GCT5-1 TRS-GCT6-1 TRS-TGA1-1 TRS-TGA2-1 TRS-TGA3-1
TRS-TGA4-1 TRT-AGT1-1 TRT-AGT1-2 TRT-AGT1-3 TRT-AGT2-1 TRT-AGT2-2 TRT-AGT3-1 TRT-AGT4-1 TRT-AGT5-1 TRT-AGT6-1 TRT-CGT1-1 TRT-CGT2-1 TRT-CGT3-1 TRT-CGT4-1 TRT-CGT5-1 TRT-TGT1-1 TRT-TGT2-1 TRT-TGT3-1 TRT-TGT4-1 TRT-TGT5-1 TRT-TGT6-1 TRU-TCA1-1 TRV-AAC1-1 TRV-AAC1-2 TRV-AAC1-3
TRV-AAC1-4 TRV-AAC1-5 TRV-AAC2-1 TRV-AAC3-1 TRV-AAC4-1 TRV-AAC5-1 TRV-CAC1-1 TRV-CAC1-2 TRV-CAC1-3 TRV-CAC1-4 TRV-CAC1-5 TRV-CAC1-6 TRV-CAC1-7 TRV-CAC14-1 TRV-CAC2-1 TRV-CAC3-1 TRV-CAC4-1 TRV-CAC5-1 TRV-CAC6-1 TRV-TAC1-1 TRV-TAC1-2 TRV-TAC2-1 TRV-TAC3-1 TRV-TAC4-1 TRW-CCA1-1
TRW-CCA2-1 TRW-CCA3-1 TRW-CCA3-2 TRW-CCA3-3 TRW-CCA4-1 TRW-CCA5-1 TRX-CAT1-1 TRX-CAT1-2 TRX-CAT1-3 TRX-CAT1-4 TRX-CAT1-5 TRX-CAT1-6 TRX-CAT1-7 TRX-CAT1-8 TRX-CAT2-1 TRY-GTA1-1 TRY-GTA2-1 TRY-GTA3-1 TRY-GTA4-1 TRY-GTA5-1 TRY-GTA5-2 TRY-GTA5-3 TRY-GTA5-4 TRY-GTA5-5 TRY-GTA6-1
TRY-GTA7-1 TRY-GTA8-1 TRY-GTA9-1

Further genes annotated to more specific terms (134):
TRF-GAA11-1, TRD-GTC4-1, TRUND-NNN1-1, TRQ-CTG12-1, TRR-CCT9-1, TRD-GTC9-1, TRE-TTC11-1, TRK-CTT6-1, TRQ-CTG16-1, TRI-AAT11-1, TRE-TTC6-1, TRA-CGC5-1, TRV-CAC11-2, TRN-GTT20-1, TRG-CCC8-1, TRQ-CTG8-1, TRA-TGC9-1, TRP-TGG4-1, TRV-CAC10-1, TRL-CAA5-1, TRA-AGC18-1, TRC-GCA24-1, TRS-AGA5-1, TRK-TTT14-1, TRF-GAA10-1,
TRV-CAC8-1, TRG-CCC7-1, TRU-TCA3-1, TRD-GTC5-1, TRG-CCC4-1, TRV-AAC7-1, TRG-GCC6-1, TRUND-NNN3-1, TRP-AGG6-1, TRN-GTT22-1, TRK-CTT13-1, TRK-TTT8-1, TRH-GTG2-1, TRG-TCC6-1, TRE-TTC8-2, TRQ-CTG8-2, TRN-GTT17-1, TRN-ATT1-1, TRG-TCC5-1, TRQ-CTG17-1, TRE-TTC8-1, TRK-CTT12-1, TRG-CCC6-1, TRQ-CTG9-1, TRN-GTT19-2,
TRY-GTA12-1, TRK-TTT10-1, TRE-TTC5-1, TRF-GAA8-1, TRE-CTC3-1, TRN-GTT21-1, TRL-TAA5-1, TRN-GTT15-2, TRT-CGT6-1, TRQ-CTG8-3, TRF-GAA7-1, TRD-GTC8-1, TRR-CCT7-1, TRQ-TTG6-1, TRN-GTT18-1, TRN-ATT1-2, TRL-AAG7-1, TRL-AAG8-1, TRN-GTT15-1, TRE-CTC16-1, TRK-TTT15-1, TRP-AGG4-1, TRV-AAC6-1, TRE-TTC12-1, TRK-TTT9-1,
TRQ-CTG13-1, TRE-CTC5-1, TRD-GTC10-1, TRK-TTT12-1, TRT-AGT7-1, TRN-GTT16-1, TRU-TCA2-1, TRK-CTT16-1, TRSUP-TTA1-1, TRX-CAT3-1, TRP-TGG5-1, TRE-TTC10-1, TRC-GCA25-1, TRY-ATA1-1, TRA-AGC23-1, TRA-TGC8-1, TRUND-NNN2-1, TRI-AAT10-1, TRQ-TTG5-1, TRV-CAC7-1, TRN-GTT16-5, TRUND-NNN5-1, TRE-CTC7-1, TRY-GTA10-1, TRN-GTT16-3,
TRA-AGC18-2, TRA-AGC21-1, TRL-AAG6-1, TRK-CTT14-1, TRF-GAA9-1, TRQ-TTG10-1, TRE-TTC9-1, TRA-AGC19-1, TRR-CCT6-1, TRF-GAA12-1, TRK-CTT15-1, TRG-CCC5-1, TRY-GTA11-1, TRV-CAC11-1, TRA-AGC17-1, TRS-AGA6-1, TRV-CAC9-1, TRL-TAG4-1, TRL-AAG5-1, TRP-AGG3-1, TRN-GTT23-1, TRV-CAC13-1, TRUND-NNN4-1, TRD-GTC6-1, TRN-GTT13-1,
TRS-ACT1-1, TRE-TTC13-1, TRP-GGG1-1, TRE-TTC7-1, TRQ-CTG10-1, TRK-TTT13-1, TRA-AGC20-1, TRC-ACA1-1, TRQ-CTG11-1
